# TRIPTORELIN

Organism: Homo sapiens
Source: DSigDB
Evidence: text mining of abstracts

Genes named with it (5):
- CPP (ceruloplasmin pseudogene): PMID 22845185, 22645436, 22027199, 20530984, 20583547
- GCK (glucokinase): PMID 21223563, 20508303, 22645517, 22721619, 22733398
- SIL1 (SIL1 nucleotide exchange factor): PMID 21600174, 22338144, 20416868, 24695464, 24771429, 21330483
- BRD2 (bromodomain containing 2): PMID 21273128, 21917252, 22196891, 22823904, 23394779, 21649994
- SCN5A (sodium voltage-gated channel alpha subunit 5): PMID 23926550, 22870009, 21371705, 21917252, 22427771, 23993928
